GO term: phosphatidylinositol-3,4-bisphosphate 3-phosphatase activity
Species: Xenopus laevis
Database: Gene Ontology annotations
Description: Catalysis of the reaction: 1-phosphatidyl-1D-myo-inositol 3,4-bisphosphate + H2O = 1-phosphatidyl-1D-myo-inositol 4-phosphate + phosphate.
Identifier: GO:0051800
Parent terms: is a phosphatidylinositol-3,4-bisphosphate phosphatase activity
Aspect: molecular function
Evidence codes: IEA electronic annotation; ISS sequence or structural similarity

Genes annotated directly (2):
- pten.L (phosphatase and tensin homolog L homeolog): enables, IEA; ISS
- pten.S (phosphatase and tensin homolog S homeolog): enables, IEA
